# core mediator complex (GO:0070847)

Organism: Caenorhabditis elegans
Source: WormEnrichr library GO Cellular Component 2018
Set type: genes annotated to a Gene Ontology cellular component

Genes (9):
- rgr-1 (Mediator of RNA polymerase II transcription subunit 14)
- mdt-8 (Mediator of RNA polymerase II transcription subunit 8)
- mdt-17 (Mediator of RNA polymerase II transcription subunit 17)
- sna-1 (Small Nuclear RNA (snRNA) Associated protein)
- mdt-6 (Mediator of RNA polymerase II transcription subunit 6)
- mdt-31 (Mediator of RNA polymerase II transcription subunit 31)
- let-49 (Mediator of RNA polymerase II transcription subunit 7)
- mdt-18 (Mediator of RNA polymerase II transcription subunit 18)
- mdt-4 (Mediator of RNA polymerase II transcription subunit 4)
